GOBP_TOLL_LIKE_RECEPTOR_SIGNALING_PATHWAY
Homo sapiens, MSigDB 2026.2.Hs, GO biological process

toll-like receptor signaling pathway

Exact source: GO:0002224

Members (85):
- GFI1 (growth factor independent 1 transcriptional repressor)
- TICAM2 (TIR domain containing adaptor molecule 2)
- SARM1 (sterile alpha and TIR motif containing 1)
- TLR7 (toll like receptor 7)
- HSP90B1 (heat shock protein 90 beta family member 1)
- MAP3K7 (mitogen-activated protein kinase kinase kinase 7)
- TLR8 (toll like receptor 8)
- LRCH4 (leucine rich repeats and calponin homology domain containing 4)
- CD300A (CD300a molecule)
- PLCG2 (phospholipase C gamma 2)
- MYD88 (MYD88 innate immune signal transduction adaptor)
- NLRP2B (NLR family pyrin domain containing 2B)
- CD274 (CD274 molecule)
- RPS6KA3 (ribosomal protein S6 kinase A3)
- LY96 (lymphocyte antigen 96)
- MAPKAPK2 (MAPK activated protein kinase 2)
- UNC93B1 (unc-93B1 regulator of TLR signaling)
- IKBKB (inhibitor of nuclear factor kappa B kinase subunit beta)
- CD300LF (CD300 molecule like family member f)
- TLR2 (toll like receptor 2)
- MIR146A (microRNA 146a)
- RNF115 (ring finger protein 115)
- TLR4 (toll like receptor 4)
- TLR1 (toll like receptor 1)
- ARRB2 (arrestin beta 2)
- SMAD6 (SMAD family member 6)
- BTK (Bruton tyrosine kinase)
- CTSS (cathepsin S)
- SMPDL3B (sphingomyelin phosphodiesterase acid like 3B)
- RAB11FIP2 (RAB11 family interacting protein 2)
- NFKBIZ (NFKB inhibitor zeta)
- IRAK2 (interleukin 1 receptor associated kinase 2)
- IRAK3 (interleukin 1 receptor associated kinase 3)
- HSPD1 (heat shock protein family D (Hsp60) member 1)
- BIRC2 (baculoviral IAP repeat containing 2)
- TLR3 (toll like receptor 3)
- OTUD4 (OTU deubiquitinase 4)
- TNIP1 (TNFAIP3 interacting protein 1)
- TLR6 (toll like receptor 6)
- IRF3 (interferon regulatory factor 3)
- MFHAS1 (multifunctional ROCO family signaling regulator 1)
- REG3G (regenerating family member 3 gamma)
- MIR19A (microRNA 19a)
- SMURF1 (SMAD specific E3 ubiquitin protein ligase 1)
- TYRO3 (TYRO3 protein tyrosine kinase)
- SCIMP (SLP adaptor and CSK interacting membrane protein)
- CACTIN (cactin, spliceosome C complex subunit)
- GPS2 (G protein pathway suppressor 2)
- PRKCE (protein kinase C epsilon)
- MIR17 (microRNA 17)
- IRF7 (interferon regulatory factor 7)
- NFKBIL1 (NFKB inhibitor like 1)
- TRAF6 (TNF receptor associated factor 6)
- SIRAL1 (SIR2 antiphage like 1)
- IRAK4 (interleukin 1 receptor associated kinase 4)
- LGR4 (leucine rich repeat containing G protein-coupled receptor 4)
- YWHAE (tyrosine 3-monooxygenase/tryptophan 5-monooxygenase activation protein epsilon)
- BIRC3 (baculoviral IAP repeat containing 3)
- APP (amyloid beta precursor protein)
- TIRAP (TIR domain containing adaptor protein)
- S100A8 (S100 calcium binding protein A8)
- TGFB1 (transforming growth factor beta 1)
- GDI1 (GDP dissociation inhibitor 1)
- GPR108 (G protein-coupled receptor 108)
- CCDC134 (coiled-coil domain containing 134)
- BCL10 (BCL10 immune signaling adaptor)
- LRRC19 (leucine rich repeat containing 19)
- S100A9 (S100 calcium binding protein A9)
- TASL (TLR adaptor interacting with endolysosomal SLC15A4)
- TLR10 (toll like receptor 10)
- IRAK1 (interleukin 1 receptor associated kinase 1)
- TRAF2 (TNF receptor associated factor 2)
- TICAM1 (TIR domain containing adaptor molecule 1)
- CD36 (CD36 molecule (CD36 blood group))
- RELA (RELA proto-oncogene, NF-kB subunit)
- LRRC14 (leucine rich repeat containing 14)
- TLR5 (toll like receptor 5)
- TIFAB (TIFA inhibitor)
- PDPK1 (3-phosphoinositide dependent protein kinase 1)
- MAPKAPK3 (MAPK activated protein kinase 3)
- TRAF3 (TNF receptor associated factor 3)
- SMURF2 (SMAD specific E3 ubiquitin protein ligase 2)
- TLR9 (toll like receptor 9)
- IRF1 (interferon regulatory factor 1)
- TNIP3 (TNFAIP3 interacting protein 3)
